Phenotype: Exuberant granulation tissue
Species: Homo sapiens
Database: Human Phenotype Ontology gene annotations
Description: A manifestation of abnormal wound healing in which there is formation of excessive granulation tissue, with the granulation tissue rising above the level of surrounding skin and creating a raised, reddish, moist, and bumpy surface.
Identifier: HP:6000956
Synonyms: Hypergranulating wound; Overgranulation
Parent terms: is a Localized skin lesion

Genes with this phenotype in their diseases (1):
- LAMA3 (laminin subunit alpha 3): Laryngo-onycho-cutaneous syndrome (ORPHA:2407, frequent)
